Organism: Homo sapiens
Source: miEAA, miRWalk GO mature

microRNAs (278):
hsa-miR-608 hsa-miR-23a-3p hsa-miR-128-3p hsa-miR-569 hsa-miR-377-3p hsa-miR-27a-3p hsa-miR-378a-5p hsa-miR-224-5p hsa-miR-628-3p hsa-miR-483-3p hsa-miR-34b-3p hsa-miR-320b hsa-miR-30c-5p hsa-miR-302a-3p hsa-miR-181c-5p hsa-miR-130b-5p hsa-miR-1296-5p hsa-miR-605-5p hsa-miR-20b-5p hsa-miR-450a-5p hsa-miR-137-3p hsa-miR-29b-3p hsa-miR-16-5p hsa-miR-425-5p hsa-miR-504-5p
hsa-miR-376a-3p hsa-miR-99b-5p hsa-miR-612 hsa-miR-29a-3p hsa-miR-378c hsa-miR-423-5p hsa-miR-302b-3p hsa-miR-542-3p hsa-miR-1224-3p hsa-miR-425-3p hsa-miR-143-3p hsa-miR-215-5p hsa-miR-324-5p hsa-miR-135a-5p hsa-miR-346 hsa-miR-671-5p hsa-miR-629-5p hsa-miR-380-5p hsa-miR-520b-3p hsa-let-7g-5p hsa-miR-1226-3p hsa-miR-214-3p hsa-miR-424-5p hsa-miR-132-3p hsa-miR-92a-3p
hsa-miR-31-3p hsa-miR-625-5p hsa-miR-941 hsa-miR-33b-5p hsa-miR-30e-5p hsa-miR-129-2-3p hsa-miR-203a-3p hsa-miR-133b hsa-miR-181a-2-3p hsa-miR-519d-3p hsa-miR-302d-3p hsa-miR-766-3p hsa-miR-296-3p hsa-miR-184 hsa-miR-335-5p hsa-miR-26a-5p hsa-miR-151a-5p hsa-miR-29c-3p hsa-miR-193b-3p hsa-miR-32-5p hsa-miR-107 hsa-let-7e hsa-let-7d-5p hsa-miR-940 hsa-miR-181a-5p
hsa-miR-1285-3p hsa-miR-22-3p hsa-miR-935 hsa-miR-1180-3p hsa-let-7a-5p hsa-miR-454-3p hsa-miR-340-3p hsa-miR-212-3p hsa-miR-187-3p hsa-miR-34c-5p hsa-miR-145-5p hsa-miR-125a-5p hsa-miR-194-5p hsa-miR-15b-5p hsa-miR-204-5p hsa-miR-200a-3p hsa-miR-30b-5p hsa-miR-144-3p hsa-miR-148a-3p hsa-miR-208a-3p hsa-miR-421 hsa-miR-130b-3p hsa-miR-200b-3p hsa-miR-223-3p hsa-miR-675-5p
hsa-mir-877 hsa-miR-1236-3p hsa-miR-133a-3p hsa-miR-361-5p hsa-miR-423-3p hsa-miR-337-3p hsa-miR-373-3p hsa-miR-198 hsa-miR-15a-5p hsa-miR-149-3p hsa-miR-613 hsa-miR-30a-5p hsa-miR-99a-5p hsa-miR-1-3p hsa-miR-485-5p hsa-miR-503-5p hsa-miR-125b-2-3p hsa-miR-186-5p hsa-miR-23b-3p hsa-miR-1260b hsa-miR-342-5p hsa-miR-22-5p hsa-let-7c-5p hsa-miR-130a-3p hsa-miR-765
hsa-miR-1224-5p hsa-miR-200c-3p hsa-miR-125a-3p hsa-miR-744-5p hsa-miR-532-3p hsa-mir-31 hsa-miR-1260a hsa-miR-25-3p hsa-miR-181b-5p hsa-let-7e-5p hsa-miR-199a-3p hsa-miR-122-5p hsa-miR-24-3p hsa-miR-101-3p hsa-miR-31-5p hsa-miR-183-5p hsa-miR-99b-3p hsa-miR-26b-5p hsa-miR-455-3p hsa-miR-449c-5p hsa-miR-139-5p hsa-miR-372-3p hsa-miR-98-5p hsa-miR-206 hsa-miR-301a-3p
hsa-miR-18a-5p hsa-miR-769-3p hsa-miR-106a-5p hsa-miR-149-5p hsa-miR-7-5p hsa-miR-205-5p hsa-miR-877-5p hsa-let-7b-5p hsa-miR-500a-3p hsa-miR-142-3p hsa-miR-138-5p hsa-miR-370-3p hsa-miR-30c-1-3p hsa-miR-196a-5p hsa-miR-96-5p hsa-miR-1227-3p hsa-miR-33a-5p hsa-miR-124-3p hsa-miR-485-3p hsa-let-7c hsa-miR-103a-3p hsa-miR-18a-3p hsa-miR-338-3p hsa-miR-375-3p hsa-miR-193a-5p
hsa-miR-484 hsa-miR-501-5p hsa-miR-34b-5p hsa-miR-326 hsa-let-7g-3p hsa-miR-185-5p hsa-miR-330-3p hsa-miR-34a-5p hsa-miR-15a-3p hsa-miR-146b-3p hsa-miR-182-5p hsa-miR-519c-3p hsa-miR-433-3p hsa-miR-320c hsa-miR-10b-5p hsa-miR-331-3p hsa-miR-362-3p hsa-miR-429 hsa-miR-199a-5p hsa-miR-451a hsa-miR-340-5p hsa-let-7f-5p hsa-miR-339-5p hsa-miR-218-5p hsa-miR-1245a
hsa-miR-150-5p hsa-miR-192-5p hsa-miR-19b-3p hsa-miR-148b-3p hsa-miR-221-3p hsa-miR-324-3p hsa-miR-760 hsa-miR-93-3p hsa-miR-17-3p hsa-miR-1250-5p hsa-miR-29c-5p hsa-miR-522-3p hsa-let-7b hsa-miR-9-5p hsa-miR-106b-5p hsa-miR-134-5p hsa-miR-320a-3p hsa-miR-374b-5p hsa-miR-20a-5p hsa-miR-488-5p hsa-miR-10a-5p hsa-miR-196b-5p hsa-miR-449b-5p hsa-miR-374a-5p hsa-miR-505-3p
hsa-miR-146a-5p hsa-miR-155-5p hsa-miR-365a-3p hsa-miR-633 hsa-miR-590-3p hsa-miR-153-3p hsa-miR-330-5p hsa-miR-342-3p hsa-miR-454-5p hsa-miR-129-5p hsa-miR-222-3p hsa-miR-140-5p hsa-miR-622 hsa-miR-100-5p hsa-miR-210-3p hsa-miR-328-3p hsa-miR-199b-5p hsa-miR-141-3p hsa-miR-106b-3p hsa-miR-1303 hsa-miR-505-5p hsa-miR-877-3p hsa-miR-662 hsa-miR-769-5p hsa-miR-125b-5p
hsa-miR-615-3p hsa-miR-1229-3p hsa-miR-211-5p hsa-miR-27b-3p hsa-miR-93-5p hsa-miR-135b-5p hsa-miR-21-5p hsa-miR-383-5p hsa-miR-197-3p hsa-miR-92b-3p hsa-miR-1914-5p hsa-miR-449a hsa-miR-126-3p hsa-miR-191-5p hsa-miR-195-5p hsa-miR-17-5p hsa-miR-18b-5p hsa-miR-151a-3p hsa-miR-885-5p hsa-miR-378a-3p hsa-miR-146b-5p hsa-miR-652-3p hsa-miR-1301-3p hsa-miR-193a-3p hsa-let-7g
hsa-miR-30d-5p hsa-miR-802 hsa-miR-19a-3p

microRNA set: GO0045893 positive regulation of transcription dna dependent
